Organism: Arabidopsis thaliana
Source: Gene Ontology annotations
Aspect: biological process
Further genes annotated only to more specific terms: 1494
Evidence codes: IBA biological aspect of ancestor; IEA electronic annotation; IEP expression pattern; IMP mutant phenotype

Genes annotated directly (9):
- HHP3 (heptahelical protein 3): acts upstream of or within, IEP PMID:16263907 | involved in, IBA; IEA
- HHP1 (heptahelical transmembrane protein1): acts upstream of or within, IEP PMID:16263907 | involved in, IBA; IEA
- HBI1 (basic helix-loop-helix (bHLH) DNA-binding superfamily protein): acts upstream of or within, IMP PMID:23221598
- HB4 (homeobox-leucine zipper protein 4): acts upstream of or within, IMP PMID:19392702
- EIN2 (NRAMP metal ion transporter family protein): acts upstream of or within, IMP PMID:10381874
- HHP2 (heptahelical transmembrane protein2): acts upstream of or within, IEP PMID:16263907 | involved in, IBA; IEA
- HHP5 (heptahelical protein 5): acts upstream of or within, IEP PMID:16263907 | involved in, IBA; IEA
- AT1G77800 (PHD finger family protein): involved in, IMP PMID:36879016
- HHP4 (heptahelical protein 4): acts upstream of or within, IEP PMID:16263907 | involved in, IBA; IEA

Genes annotated directly: involved in, IEA (36):
ACR4, ACR5, ACR8, ARF1, ARF10, ARF11, ARF12, ARF13, ARF14, ARF15, ARF16, ARF17, ARF18, ARF19, ARF2, ARF20, ARF21, ARF22, ARF23, ARF4, ARF6, ARF8, ARF9, ARGOS, ARL,
AT2G40710, AT2G41225, AT4G38290, AtMg00940, BT3, ETT, GRX480, GRXS13, MP, NPH4, ORS1

GO term: response to hormone
Any process that results in a change in state or activity of a cell or an organism (in terms of movement, secretion, enzyme production, gene expression, etc.) as a result of a hormone stimulus.
Identifier: GO:0009725
Synonyms: response to hormone stimulus
Parent terms: is a response to endogenous stimulus; is a response to chemical
Child terms with annotated genes: detection of hormone stimulus (6); response to ethylene (177); response to auxin (409); response to cytokinin (129); response to abscisic acid (580); response to gibberellin (134); response to brassinosteroid (131); response to jasmonic acid (228); cellular response to hormone stimulus (647); response to peptide hormone (5); response to steroid hormone (87)
